Organism: Xenopus tropicalis
Source: Alliance of Genome Resources disease annotations
Evidence codes: IEA electronic annotation

Associated genes (1):
- slc12a1 (solute carrier family 12 member 1): implicated via orthology, IEA based on SLC12A1 (Hsa), Slc12a1 (Mmu)

Disease: Bartter disease type 1
A Bartter disease that has material basis in homozygous or compound heterozygous mutation in the sodium-potassium-chloride cotransporter-2 gene (SLC12A1) on chromosome 15q21.
Identifier: DOID:0110142
Synonyms: BARTS1; Bartter syndrome type 1; Bartter syndrome type 1 antenatal; Hyperprostaglandin E syndrome 1; HYPOKALEMIC ALKALOSIS WITH HYPERCALCIURIA 1, ANTENATAL; Hypokalemic alkalosis with hypercalciuria, antenatal
Parent terms: is a Bartter disease
